Organism: Homo sapiens
Source: GenCC gene-disease validity submissions

Genes (1):
- SLC7A7 (solute carrier family 7 member 7): definitive (autosomal recessive, Ambry Genetics); definitive (autosomal recessive, ClinGen) PMID:9829974 PMID:10080182; strong (autosomal recessive, Labcorp Genetics (formerly Invitae)) PMID:10631139 PMID:17764084; supportive (autosomal recessive, Orphanet) PMID:20301535; 2 more

Disease: lysinuric protein intolerance
Identifier: MONDO:0009109
